HIPK2 (homeodomain interacting protein kinase 2)
Homo sapiens, KEA3, mentha library

Content: binding partners from mentha

Interacting proteins (63):
- AATF (apoptosis antagonizing transcription factor)
- ABL1 (ABL proto-oncogene 1, non-receptor tyrosine kinase)
- ACTBL2 (actin beta like 2)
- AXIN1 (axin 1)
- BTRC (beta-transducin repeat containing E3 ubiquitin protein ligase)
- CBX4 (chromobox 4)
- CHMP4B (charged multivesicular body protein 4B)
- CREBBP (CREB binding lysine acetyltransferase)
- CUL1 (cullin 1)
- CXCL1 (C-X-C motif chemokine ligand 1)
- DAXX (death domain associated protein)
- DCAF7 (DDB1 and CUL4 associated factor 7)
- DDX39B (DExD-box helicase 39B)
- DYRK1A (dual specificity tyrosine phosphorylation regulated kinase 1A)
- DYRK1B (dual specificity tyrosine phosphorylation regulated kinase 1B)
- EP300 (EP300 lysine acetyltransferase)
- FBXO3 (F-box protein 3)
- FBXW7 (F-box and WD repeat domain containing 7)
- H2BC21 (H2B clustered histone 21)
- HIPK2 (homeodomain interacting protein kinase 2)
- HMGA1 (high mobility group AT-hook 1)
- HSPA1A (heat shock protein family A (Hsp70) member 1A)
- LZTS2 (leucine zipper tumor suppressor 2)
- MAP3K1 (mitogen-activated protein kinase kinase kinase 1)
- MAP3K7 (mitogen-activated protein kinase kinase kinase 7)
- MBP (myelin basic protein)
- MDM2 (MDM2 proto-oncogene)
- MECP2 (methyl-CpG binding protein 2)
- MKNK1 (MAPK interacting serine/threonine kinase 1)
- MYB (MYB proto-oncogene, transcription factor)
- MYBL1 (MYB proto-oncogene like 1)
- MYBL2 (MYB proto-oncogene like 2)
- NKX2-1 (NK2 homeobox 1)
- NLK (nemo like kinase)
- PARP1 (poly(ADP-ribose) polymerase 1)
- PAX6 (paired box 6)
- PML (PML nuclear body scaffold)
- RANBP9 (RAN binding protein 9)
- RGMA (repulsive guidance molecule BMP co-receptor a)
- RUNX1 (RUNX family transcription factor 1)
- SENP1 (SUMO specific peptidase 1)
- SENP2 (SUMO specific peptidase 2)
- SIAH1 (siah E3 ubiquitin protein ligase 1)
- SIAH2 (siah E3 ubiquitin protein ligase 2)
- SKI (SKI proto-oncogene)
- SMAD1 (SMAD family member 1)
- SMAD2 (SMAD family member 2)
- SMAD3 (SMAD family member 3)
- SP100 (SP100 nuclear body protein)
- STUB1 (STIP1 homology and U-box containing protein 1)
- SUMO1 (small ubiquitin like modifier 1)
- SUMO2 (small ubiquitin like modifier 2)
- SUMO3 (small ubiquitin like modifier 3)
- TLE1 (TLE family member 1, transcriptional corepressor)
- TP53 (tumor protein p53)
- TP53INP1 (tumor protein p53 inducible nuclear protein 1)
- TP63 (tumor protein p63)
- TP73 (tumor protein p73)
- TRADD (TNFRSF1A associated via death domain)
- UBE2I (ubiquitin conjugating enzyme E2 I)
- WSB1 (WD repeat and SOCS box containing 1)
- XAF1 (XIAP associated factor 1)
- ZBTB4 (zinc finger and BTB domain containing 4)
